# Signaling to ERKs

Organism: Homo sapiens
Source: Enrichr library BioPlanet 2019
Set type: genes taking part in a curated pathway
Resource: https://tripod.nih.gov/bioplanet/

Genes (36):
- GRB2 (growth factor receptor bound protein 2)
- KRAS (KRas proto-oncogene, GTPase)
- MAPK3 (mitogen-activated protein kinase 3)
- SHC2 (SHC adaptor protein 2)
- CDK1 (cyclin dependent kinase 1)
- YWHAB (tyrosine 3-monooxygenase/tryptophan 5-monooxygenase activation protein beta)
- MAPK14 (mitogen-activated protein kinase 14)
- MAP2K1 (mitogen-activated protein kinase kinase 1)
- NRAS (NRAS proto-oncogene, GTPase)
- MAPK13 (mitogen-activated protein kinase 13)
- MAP2K2 (mitogen-activated protein kinase kinase 2)
- FRS2 (fibroblast growth factor receptor substrate 2)
- RALA (RAS like proto-oncogene A)
- RALGDS (ral guanine nucleotide dissociation stimulator)
- MAPK11 (mitogen-activated protein kinase 11)
- RALB (RAS like proto-oncogene B)
- MAPKAPK3 (MAPK activated protein kinase 3)
- SHC1 (SHC adaptor protein 1)
- HRAS (HRas proto-oncogene, GTPase)
- RIT1 (Ras like without CAAX 1)
- RIT2 (Ras like without CAAX 2)
- KIDINS220 (kinase D interacting substrate 220)
- SOS1 (SOS Ras/Rac guanine nucleotide exchange factor 1)
- NGF (nerve growth factor)
- MAPK12 (mitogen-activated protein kinase 12)
- SHC3 (SHC adaptor protein 3)
- SRC (SRC proto-oncogene, non-receptor tyrosine kinase)
- RAP1A (RAP1A, member of RAS oncogene family)
- RAF1 (Raf-1 proto-oncogene, serine/threonine kinase)
- PLCG1 (phospholipase C gamma 1)
- BRAF (B-Raf proto-oncogene, serine/threonine kinase)
- MAPKAPK2 (MAPK activated protein kinase 2)
- CRK (CRK proto-oncogene, adaptor protein)
- MAPK1 (mitogen-activated protein kinase 1)
- NTRK1 (neurotrophic receptor tyrosine kinase 1)
- RAPGEF1 (Rap guanine nucleotide exchange factor 1)
